# spinal muscular atrophy with progressive myoclonic epilepsy

Organism: Xenopus laevis
Source: Alliance of Genome Resources disease annotations
Evidence codes: IEA electronic annotation

A motor neuron disease characterized by severe and progressive myoclonic epilepsy and lower-motor-neuron disease that has material basis in homozygous or compound heterozygous mutation in the ASAH1 gene on chromosome 8p22.

Associated genes (1):
- asah1.L (N-acylsphingosine amidohydrolase (acid ceramidase) 1 L homeolog): implicated via orthology, IEA based on ASAH1 (Hsa)

Identifier: DOID:0111527
Synonyms: hereditary myoclonus and progressive distal muscular atrophy; hereditary myoclonus-progressive distal muscular atrophy syndrome; hereditary myoclonus with progressive distal muscular atrophy; Jankovic Rivera syndrome; SMA-PME; SMAPME
Parent terms: is a autosomal recessive disease; is a childhood spinal muscular atrophy; is a distal myopathy; is a progressive myoclonus epilepsy
